Organism: Sus scrofa
Source: miEAA, GO Annotations indirect mature

microRNAs (3):
ssc-miR-181d-5p ssc-miR-296-3p ssc-miR-150

microRNA set: glycine N-methyltransferase activity (GO:0017174)
